Organism: Homo sapiens
Source: Gene Ontology annotations
Aspect: molecular function
Evidence codes: EXP inferred from experiment; IDA direct assay; IEA electronic annotation

Genes annotated directly (1):
- CYP21A2 (cytochrome P450 family 21 subfamily A member 2): enables, EXP PMID:16984992; EXP PMID:22014889; IDA PMID:25855791; EXP PMID:27721825; 1 more

GO term: 17-hydroxyprogesterone 21-hydroxylase activity
Catalysis of the reaction: 17alpha-hydroxyprogesterone + O2 + reduced [NADPH--hemoprotein reductase] = 11-deoxycortisol + H+ + H2O + oxidized [NADPH--hemoprotein reductase].
Identifier: GO:0103069
Parent terms: is a steroid 21-monooxygenase activity
